ZNF675 (zinc finger protein 675)
Homo sapiens, ChEA3, GTEx co-expression library

Content: the 300 genes whose expression follows the factor's most closely across GTEx samples

Co-expressed genes (300):
ZNF430, ZNF681, KDM2B, EZH2, RMI2, ZNF726, TCF20, MAPK6, RORA-AS1, RCC2, MCM4, HMGCR, CDCA4, CCDC138, MMS22L, TOPBP1, ZNF138, ZBTB33, TOP6BL, GINS1, TET3, TDP1, AFTPH, PTBP3, ZNF57,
RHNO1, SGPP2, CCNF, PLK4, CEP72, TMEM68, MREG, MSH2, STIL, NUP50, CKAP2, ATAD5, BRIP1, GM2A, RAB11A, HELLS, TMEM254, RFWD3, SQLE, BCL2L10, CSNK1G1, REEP4, CCNE1, CAPZA1, INCENP,
BRI3BP, DR1, UTP18, SPAG1, ABI1, SPATS2, TEC, PMAIP1, POLQ, NRAS, ELL3, ZWINT, ORC6, DGUOK-AS1, VAV3, FDXACB1, CRYBG1, IKZF2, NDFIP2, CAND1, FANCI, FANCD2, ZDHHC13, KNTC1, CNOT6,
RACGAP1, RAPGEFL1, LIG1, TP73, CCDC137, LEO1, SMARCA4, SLC35F2, KIF11, RAB38, CERS3, PTTG1, BNIPL, INTS7, DAPP1, TMEM154, CDCA8, SELENOI, DTL, YWHAZ, BUB1B, XRCC2, ZNF296, TBC1D32, TRAIP,
DEPDC1B, CDCA5, AMMECR1, TROAP, RELCH, KIF15, IL20RB, IPPK, PGAP2, DLK2, WDHD1, TONSL, GPC2, ELOVL4, GCSAM, NECTIN4, RAD54L, NXT2, TTK, TYSND1, VRK1, ZNF525, LINC01572, CAPNS2, THOC3,
GPR87, ZNF724, NCAPH, BCL11A, FBXW7, MIS18A, SRD5A1, RAD51, KIFC1, RAD51AP1, BMAL2, C3orf38, PLEKHN1, ZNF273, KLF5, CUEDC1, GEN1, SACK1B, SLBP, BORA, RUMY4, CDT1, CCNB2, SPPL3, SPTBN2,
CENPH, CDCA7, PMS2, NUF2, ADSS2, MAD2L1, CSTF2, ZNF440, HJURP, CDS1, BUB1, SPTSSB, EME1, FIGNL1, PRR14L, TP63, PHLDB3, RALGPS2, PCNA, TLCD3A, CENPM, ADGRF4, NIPAL1, EXPH5, PROSER1,
ORC1, SDR42E1, CARD14, MTF2, PRC1, MTFR2, RUMY2, ZNF544, CDK1, RHBDL2, GRHL1, MTMR1, TEDC2, GLTP, NUSAP1, XKR6, RUMY1, MACC1, E2F7, CNOT9, STRBP, LYPD6B, KIF20B, ZFP64, ZUP1,
WNT10A, PALB2, GINS2, PABPC1, MCM2, PLK1, RAB27B, ZNF750, PGLYRP3, CENPK, ARPC5L, DGKA, BUB3, SGO1, ARL4A, EVPL, DSC3, IRF6, KIF2A, INTS2, IQANK1, OVOL1, RAD18, PGLYRP4, SF3B3,
RHOV, RASGRP1, HASPIN, KIF18B, MAPK13, LYPLA1, MND1, ARF6, NCAPD2, CTF1, BLNK, KIF18A, DUSP11, FANCA, ASF1B, FANCG, AHRR, SCEL, LRBA, CWH43, CHAF1A, MKI67, ESCO2, NCAPG, CZIB,
PRIM1, CDC23, CNOT1, MINK1, HOOK1, TMEM79, NAT10, ALDH3B2, ZNF714, TRIM29, LINC01343, TMEM277P, TFDP1, PTK6, METTL8, GJB5, VPS33B, OVOL1-AS1, MBTD1, TCHP, PPIA, TRIM59, LINC00640, SMC2, MPDZ,
PERP, EDDM13, TPX2, STX18-AS1, TGM5, ZNF358, FOXM1, CDK7, SERPINB5, TYMS, USP6NL, ZNF107, GTF3C4, IL18, CAMSAP3, TFAP2A, CDC42BPG, LAD1, PAK6, TTLL12, SASS6, PKP3, ZNF184, SACK1C, FAM135A
